Set: PMC11155398__F4
Species: Homo sapiens
Database: Harmonizome dataset PFOCR Pathway Figure Associations 2024
Description: Biological functions of SUMOylation cascade in tumors (Pathway Figure Optical Character Recognition, )
Study: PMC11155398
Link: https://pfocr.wikipathways.org/figures/PMC11155398__F4.html
Set type: pathway
Association: protein-pathway associations extracted from figures in published literature
Measurement: association by literature curation

Genes (13):
- SUMO3 (small ubiquitin like modifier 3)
- CBX4 (chromobox 4)
- TRIM21 (tripartite motif containing 21)
- SUMO1 (small ubiquitin like modifier 1)
- METTL3 (methyltransferase 3, N6-adenosine-methyltransferase complex catalytic subunit)
- TRIM28 (tripartite motif containing 28)
- SAE1 (SUMO1 activating enzyme subunit 1)
- RNF146 (ring finger protein 146)
- YTHDF2 (YTH N6-methyladenosine RNA binding protein F2)
- WTAP (WT1 associated protein)
- IRF1 (interferon regulatory factor 1)
- METTL14 (methyltransferase 14, N6-adenosine-methyltransferase non-catalytic subunit)
- FTO (FTO alpha-ketoglutarate dependent dioxygenase)
